Gene group: Flap endonucleases (FENS)
Species: Drosophila melanogaster
Database: FlyBase gene groups
Identifier: FBgg0001461
Parent terms: subgroup of Dna endonucleases (EDNASE)

Members (7):
- Dna2 (DNA replication helicase/nuclease 2)
- Fen1 (Flap endonuclease 1)
- Gen (XPG-like endonuclease)
- mus201 (mutagen-sensitive 201)
- mus81 (mus81)
- slx1 (nuclease slx1)
- tos (tosca)
